Organism: Homo sapiens
Source: Human Phenotype Ontology gene annotations

Genes with this phenotype in their diseases (5):
- STK11 (serine/threonine kinase 11): Peutz-Jeghers syndrome (OMIM:175200, 1/1)
- PTEN (phosphatase and tensin homolog): Cowden syndrome (ORPHA:201, frequent); Cowden syndrome 1 (OMIM:158350); Juvenile polyposis of infancy (ORPHA:79076, frequent); 1 more
- PIK3CA (phosphatidylinositol-4,5-bisphosphate 3-kinase catalytic subunit alpha): Cowden syndrome 5 (OMIM:615108)
- ALK (ALK receptor tyrosine kinase): Ganglioneuroma (ORPHA:251992, occasional)
- BMPR1A (bone morphogenetic protein receptor type 1A): Juvenile polyposis of infancy (ORPHA:79076, frequent)

Further genes annotated to more specific terms (4):
PTCH1, GREM1, MSH3, SMAD4

Phenotype: Hamartomatous polyposis
Polyp-like protrusions which are histologically hamartomas. These can occur throughout the gastrointestinal tract. Hamartomatous polyps are composed of the normal cellular elements of the gastrointestinal tract, but have a markedly distorted architecture.
Identifier: HP:0004390
Synonyms: Gastrointestinal hamartoma; Hamartomatous polyps
Parent terms: is a Intestinal polyp; is a Hamartoma
Child terms with annotated genes: Juvenile gastrointestinal polyposis (2); Hamartomatous stomach polyps (1); Juvenile colonic polyposis (3)
